GO term: 15-oxoprostaglandin 13-reductase [NAD(P)+] activity
Species: Homo sapiens
Database: Gene Ontology annotations
Description: Catalysis of the reaction: 13,14-dihydro-15-oxo-prostaglandin E2 + NAD(P)+ = 15-oxoprostaglandin E2 + H+ + NAD(P)H.
Identifier: GO:0047522
Synonyms: (5Z)-(15S)-11alpha-hydroxy-9,15-dioxoprostanoate:NAD(P)+ delta13-oxidoreductase activity; 15-oxo-Delta(13)-prostaglandin reductase activity; 15-oxoprostaglandin 13-oxidase [NAD(P)+] activity; 15-oxoprostaglandin 13-oxidase activity
Parent terms: is a oxidoreductase activity, acting on the CH-CH group of donors, NAD or NADP as acceptor
Aspect: molecular function
Evidence codes: IBA biological aspect of ancestor; IDA direct assay; IEA electronic annotation; ISS sequence or structural similarity

Genes annotated directly (3):
- PTGR3 (prostaglandin reductase 3): enables, IEA; ISS; IBA
- PTGR1 (prostaglandin reductase 1): enables, IDA PMID:25619643; IEA; IBA
- PTGR2 (prostaglandin reductase 2): enables, IDA PMID:19000823; IEA; IBA
